# Varicose veins

Organism: Homo sapiens
Source: Human Phenotype Ontology gene annotations

Enlarged and tortuous veins.

Genes with this phenotype in their diseases (31):
- EPHB4 (EPH receptor B4): Meige disease (ORPHA:90186, occasional); lymphatic malformation 7 (OMIM:617300, 3/8)
- C1S (complement C1s): Periodontal Ehlers-Danlos syndrome (ORPHA:75392, frequent)
- RASA1 (RAS p21 protein activator 1): Parkes Weber syndrome (ORPHA:90307, frequent)
- FOXC2 (forkhead box C2): Lymphedema-distichiasis syndrome (ORPHA:33001, frequent); lymphedema-distichiasis syndrome (OMIM:153400)
- PIK3CA (phosphatidylinositol-4,5-bisphosphate 3-kinase catalytic subunit alpha): CLAPO Syndrome (OMIM:613089); CLAPO syndrome (ORPHA:168984, frequent)
- TBX1 (T-box transcription factor 1): 22q11.2 deletion syndrome (ORPHA:567, occasional)
- ARVCF (ARVCF delta catenin family member): 22q11.2 deletion syndrome (ORPHA:567, occasional)
- FLT4 (fms related receptor tyrosine kinase 4): Milroy disease (ORPHA:79452, frequent)
- RREB1 (ras responsive element binding protein 1): 22q11.2 deletion syndrome (ORPHA:567, occasional)
- UFD1 (ubiquitin recognition factor in ER associated degradation 1): 22q11.2 deletion syndrome (ORPHA:567, occasional)
- PIEZO1 (piezo type mechanosensitive ion channel component 1 (Er blood group)): lymphatic malformation 6 (OMIM:616843)
- GJC2 (gap junction protein gamma 2): GJC2-related late-onset primary lymphedema (ORPHA:568051, occasional)
- VHL (von Hippel-Lindau tumor suppressor): Chuvash polycythemia (OMIM:263400)
- FIBP (FGF1 intracellular binding protein): Tall stature-intellectual disability-renal anomalies syndrome (ORPHA:500095, occasional); tall stature-intellectual disability-renal anomalies syndrome (OMIM:617107, 1/1)
- NOTCH3 (notch receptor 3): autosomal recessive cerebral arteriopathy with subcortical infarcts and leukoencephalopathy 1 (OMIM:621295, 2/2); cerebral arteriopathy, autosomal dominant, with subcortical infarcts and leukoencephalopathy, type 1 (OMIM:125310)
- G6PC3 (glucose-6-phosphatase catalytic subunit 3): autosomal recessive severe congenital neutropenia due to G6PC3 deficiency (OMIM:612541)
- SMAD2 (SMAD family member 2): Loeys-Dietz syndrome 6 (OMIM:619656, 4/12)
- TGFB2 (transforming growth factor beta 2): Loeys-Dietz syndrome 4 (OMIM:614816, 1/13)
- C1R (complement C1r): Periodontal Ehlers-Danlos syndrome (ORPHA:75392, frequent)
- COMT (catechol-O-methyltransferase): 22q11.2 deletion syndrome (ORPHA:567, occasional)
- SLC29A3 (solute carrier family 29 member 3): H syndrome (OMIM:602782, 11/19); H syndrome (ORPHA:168569, occasional)
- GP1BB (glycoprotein Ib platelet subunit beta): 22q11.2 deletion syndrome (ORPHA:567, occasional)
- KIF5A (kinesin family member 5A): Autosomal dominant spastic paraplegia type 10 (ORPHA:100991, occasional)
- HIRA (histone cell cycle regulator): 22q11.2 deletion syndrome (ORPHA:567, occasional)
- COL3A1 (collagen type III alpha 1 chain): autosomal dominant Ehlers-Danlos syndrome, vascular type (OMIM:130050); polymicrogyria with or without vascular-type Ehlers-Danlos syndrome (OMIM:618343, 1/1); Vascular Ehlers-Danlos syndrome (ORPHA:286, frequent)
- CLCNKB (chloride voltage-gated channel Kb): Gitelman syndrome (ORPHA:358, very rare)
- SLC12A3 (solute carrier family 12 member 3): Gitelman syndrome (ORPHA:358, very rare)
- AEBP1 (AE binding protein 1): Ehlers-Danlos syndrome, classic-like, 2 (OMIM:618000, 1/1); Classical-like Ehlers-Danlos syndrome type 2 (ORPHA:536532, occasional)
- SEC24C (SEC24 homolog C, COPII component): 22q11.2 deletion syndrome (ORPHA:567, occasional)
- SMAD3 (SMAD family member 3): aneurysm-osteoarthritis syndrome (OMIM:613795, 51/91)
- JMJD1C (jumonji domain containing 1C): 22q11.2 deletion syndrome (ORPHA:567, occasional)

Further genes annotated to more specific terms (1):
ENG

Identifier: HP:0002619
Parent terms: is a Venous insufficiency
Child terms with annotated genes: Venous varicosities of celiac and mesenteric vessels (1)
